microRNA set: positive regulation of cellular extravasation (GO:0002693)
Species: Mus musculus
Database: miEAA, GO Annotations indirect mature

microRNAs (3):
mmu-miR-122-5p mmu-miR-124-3p mmu-miR-33-5p
